Gene set: O-glycan processing, core 1 (GO:0016267)
Species: Caenorhabditis elegans
Database: WormEnrichr library GO Biological Process 2018
Set type: genes annotated to a Gene Ontology biological process

Genes (11):
- E03H4.3 (N-acetylgalactosaminide beta-1,3-galactosyltransferase)
- F56H6.1 (N-acetylgalactosaminide beta-1,3-galactosyltransferase)
- C38H2.2 (Glycoprotein-N-acetylgalactosamine 3-beta-galactosyltransferase 1)
- Y38C1AB.1 (N-acetylgalactosaminide beta-1,3-galactosyltransferase)
- T09E11.12 (pseudo)
- C17A2.3 (N-acetylgalactosaminide beta-1,3-galactosyltransferase)
- bus-22 (uncharacterized protein)
- W09D10.5 (N-acetylgalactosaminide beta-1,3-galactosyltransferase)
- bus-4 (N-acetylgalactosaminide beta-1,3-galactosyltransferase)
- C02H6.1 (N-acetylgalactosaminide beta-1,3-galactosyltransferase)
- C16D9.6 (N-acetylgalactosaminide beta-1,3-galactosyltransferase)
